maintenance of mitotic sister chromatid cohesion
Sus scrofa, Gene Ontology annotations

The process in which the association between sister chromatids of a replicated chromosome is maintained as chromosomes condense, attach to the spindle in a bipolar orientation, and congress to the metaphase plate during a mitotic cell cycle.

Identifier: GO:0034088
Parent terms: is a maintenance of sister chromatid cohesion; part of mitotic sister chromatid cohesion
Aspect: biological process
Evidence codes: IBA biological aspect of ancestor; IEA electronic annotation

Genes annotated directly (4):
- DSCC1 (DNA replication and sister chromatid cohesion 1): involved in, IBA; IEA
- MAU2 (MAU2 sister chromatid cohesion factor): involved in, IBA; IEA
- NIPBL (NIPBL cohesin loading factor): involved in, IEA
- RB1 (RB transcriptional corepressor 1): involved in, IEA
